# 4,7-Phenanthroline

Organism: Homo sapiens
Source: DSigDB
Evidence: PubChem bioassay activity

Targets (1):
- NR0B1 (nuclear receptor subfamily 0 group B member 1)
